Organism: Homo sapiens
Source: Rat Genome Database Pathway Ontology annotations
Evidence codes: EXP inferred from experiment

Genes annotated directly (3):
- CYP2C8 (cytochrome P450 family 2 subfamily C member 8): EXP from SMPDB
- CYP2C9 (cytochrome P450 family 2 subfamily C member 9): EXP from SMPDB
- SLCO1B1 (solute carrier organic anion transporter family member 1B1): EXP from SMPDB

Pathway: rosiglitazone pharmacokinetics pathway
The pathway of processing - absorption, distribution, metabolism or elimination - of rosiglitazone, an anti-diabetic drug. Genetic variations can result in changes in the availability of the drug. In several countries the drug was withdrawn from the market due to its side effects.
Identifier: PW:0002477
Parent terms: is a rosiglitazone drug pathway
